Organism: Homo sapiens
Source: Human Protein Atlas

Genes (7):
- GGT5 (gamma-glutamyltransferase 5)
- GCLM (glutamate-cysteine ligase modifier subunit)
- GGT6 (gamma-glutamyltransferase 6)
- GCLC (glutamate-cysteine ligase catalytic subunit)
- GGT1 (gamma-glutamyltransferase 1)
- GGT7 (gamma-glutamyltransferase 7)
- GSS

Gene class: Glutathione biosynthesis
